Organism: Arabidopsis thaliana
Source: Gene Ontology annotations
Aspect: biological process
Evidence codes: IDA direct assay; IEA electronic annotation; IMP mutant phenotype

Genes annotated directly (27):
- DMT2 (DNA methyltransferase 2): acts upstream of or within, IMP PMID:17827277 | involved in, IEA
- VIP1 (VIRE2-interacting protein 1): acts upstream of or within, IDA PMID:15824315
- HON5 (high mobility group A5): acts upstream of or within, IMP PMID:17827277
- HAF01 (HAC13 protein (HAC13)): acts upstream of or within, IMP PMID:17827277
- HD2B (histone deacetylase 2B): acts upstream of or within, IMP PMID:17827277
- NAP1;3 (nucleosome assembly protein 1;3): acts upstream of or within, IMP PMID:17827277
- AT4G08990 (DNA (cytosine-5-)-methyltransferase family protein): involved in, IEA
- CLF (SET domain-containing protein): acts upstream of or within, IMP PMID:17827277
- ATXR5 (TRITHORAX-RELATED PROTEIN 5): acts upstream of or within, IMP PMID:17827277
- ATCSLA09 (Nucleotide-diphospho-sugar transferases superfamily protein): acts upstream of or within, IMP PMID:10323222
- RAD5 (DNA/RNA helicase protein): acts upstream of or within, IMP PMID:9805401
- ASF1B (anti- silencing function 1b): acts upstream of or within, IMP PMID:17827277
- MET1 (methyltransferase 1): acts upstream of or within, IMP PMID:17827277 | involved in, IEA
- SUVH9 (SU(VAR)3-9 homolog 9): acts upstream of or within, IMP PMID:17827277
- HD1 (histone deacetylase 1): acts upstream of or within, IMP PMID:17827277
- CMT1 (chromomethylase 1): acts upstream of or within, IMP PMID:17827277
- CHR1 (chromatin remodeling 1): acts upstream of or within, IMP PMID:17827277
- GTE7 (global transcription factor group E7): acts upstream of or within, IMP PMID:17827277 | involved in, IEA
- HDA15 (histone deacetylase 15): acts upstream of or within, IMP PMID:17827277
- GTE4 (global transcription factor group E4): acts upstream of or within, IMP PMID:17827277 | involved in, IEA
- HDA3 (histone deacetylase 3): acts upstream of or within, IMP PMID:17827277
- GTE2 (global transcription factor group E2): acts upstream of or within, IMP PMID:17827277
- RAT5 (Histone superfamily protein): acts upstream of or within, IMP PMID:16751347; IMP PMID:19825658
- HAC1 (histone acetyltransferase of the CBP family 1): acts upstream of or within, IMP PMID:17827277
- ELO3 (radical SAM domain-containing protein / GCN5-related N-acetyltransferase (GNAT) family protein): acts upstream of or within, IMP PMID:17827277
- SDG29 (SET domain group 29): acts upstream of or within, IMP PMID:17827277
- NAP1;2 (nucleosome assembly protein 1;2): acts upstream of or within, IMP PMID:17827277

GO term: DNA-mediated transformation
The direct uptake and incorporation of exogenous genetic material (DNA or RNA) into a cell from its surroundings through the cell envelope.
Identifier: GO:0009294
Synonyms: DNA mediated transformation
Parent terms: is a horizontal gene transfer
